# gastric

Organism: Homo sapiens
Source: Harmonizome dataset GeneRIF Biological Term Annotations
Set type: biological term
Association: gene-biological term associations from literature-supported statements describing functions of genes
Measurement: association by literature curation

Genes (1723):
FOLH1, SUZ12, PTGER2, PITX1, TMPRSS4, RPS6KB2, PRKDC, MIR100, CCL4, CHFR, GDF15, KAT8, NDRG1, TTN, DNMT1, SOCS1, UVRAG, PRKCZ, ADD1, IL2RA, VPS35, CCL7, SLC4A1, FOXD3, MAP3K5,
WNT8B, FHL1, MYEOV, GAST, DEFB1, RB1, STRAP, SEMA4C, NOD1, AFP, KIF2C, BAD, NEDD1, ST8SIA2, DIABLO, TMEFF2, IGFBP7, MZB1, SDHC, ABCC4, BCL2L1, IL1RN, REG3G, WDR62, HDAC3,
BCL2L12, SERPINA10, TRIP12, MMP7, IL24, ERBB2, LAMB3, SOD1, CRH, MIR181A2, CHRNA5, ROCK1, MIR18A, MIR497, ZBTB20, ASIC1, TLR1, MIR124-1, CDH2, ACSL5, ARRB1, IQGAP1, VASH1, COL11A1, TLR5,
IFNGR2, SELENOS, LTA, POU5F1, BIRC2, MIR144, DKK3, EIF4E, PHF10, NANOG, ROBO1, CD74, SKP2, LEPR, RELN, PRKD2, TNS4, UGT1A6, CCNG2, CLIC1, ANXA1, MIR99A, EMP1, WNT5A, MIR199A2,
FXYD5, STARD3, DMBT1, RECK, SP2, EPHA1, ESM1, CRKL, GALNT12, ITGA1, RHOBTB2, HSPA5, TFF2, SOX7, BIRC5, SELE, SUMO1, DDX53, EPHB4, MIR145, MGMT, NHERF1, TES, TIAM1, MIR101-1,
TIMP2, RAC1, PTGR2, ANLN, CXCR4, SOX17, IGF2, MTUS1, AIF1, MAP2, PPME1, BMI1, MIR7-1, CLCN7, MMP28, HOPX, BRAF, PRKCA, IGH, LDHB, CASP9, YY1, VTCN1, KLF17, ERCC2,
PDGFRB, CDK4, PDCD5, XDH, EREG, TIMP1, CSNK2A1, HSP90AA1, BAMBI, IQGAP2, MIR200B, CD24, THRB, CDC42, UMPS, CD40, MSH3, CDKN1A, TACC1, FXYD3, MIR25, FOXO1, INHA, CASP6, SLC6A1,
BGN, LMX1A, GLI1, SIAH1, TOX4, NRP2, MBD3, DGCR6L, ING2, MIR409, MIR196A1, DAPK2, EPHA2, FPR1, MIR1266, ITGA2, TUBB3, IL32, SMAD4, TNFSF13, ATP7B, CXCL2, EFNB1, TRAK1, HBEGF,
PTGER3, GJB6, MIR375, KRT17, MTOR, MST1R, INS, KLF12, SMARCB1, IL15RA, TGFA, ATP4A, FAS, TP63, PIP5KL1, FEZF1, SAPCD2, CTSB, IFRD1, CDC73, IRX1, MRE11, GLP1R, KDR, ANXA2,
ST3GAL6, UBD, POU5F1B, NPM1, RORC, ANGPT1, MAP1LC3A, AFAP1L2, IL11, TERC, HK2, HLTF, IAPP, DHDH, TNFRSF1A, HNMT, MYD88, MOS, PIWIL1, HNF4A, SERPINE1, EBAG9, USO1, MIR184, LIMS2,
HSPA1B, PGK1, HTRA2, CIAPIN1, MIR19A, ZFP82, VEZT, GNA14, CLDN17, IL11RA, MC4R, IL7, PRKCSH, MIR219A2, PAK5, HOTAIR, L1TD1, PIK3R2, AMACR, ALDH2, PDK1, CD55, PAK2, E2F1, CX3CR1,
EEF1E1, STC1, CNR1, CEACAM5, GAS1, SLC7A5, ABCC1, HSP90AB1, TFF3, CASP10, NOS2, KLRK1, MIR34B, YWHAB, RNH1, SALL4, CXCL5, DEUP1, GADD45A, LOX, ZMYND10, AMER1, UCP2, ZDHHC2, RBPJ,
NES, TYMS, HSP90B1, GOLM1, MIA, IL6R, HLA-DQA1, XRCC4, MT2A, CDK8, HSPA2, TNFRSF10A, GACAT2, LY96, TINF2, EGR1, RRM1, KDM4B, MIR10B, CADM1, MIR512-1, CDK7, CASR, MMP1, CASP14,
ANO1, SLC12A1, DEFA5, RIN1, GPC3, DLC1, CORO1B, CHIA, ARNT, HRK, CCL17, LTO1, MIR129-2, CCL2, CD82, MVP, SMARCC2, IL18, MIR218-2, TXNL1, PAX5, LOXL2, CD9, VAV3, CXCL1,
IL4R, THY1, ERAS, PRKCI, MIR150, COMT, PIN1, CST1, MUTYH, FADD, CCR4, SYK, NAIF1, TERT, PPM1D, CTNNBIP1, ADA, EDN1, PDCD1, APBA2, CDKL1, UNC5C, TLR2, FOXN2, KIT,
LAPTM4B, PPARD, RPRM, XRCC3, MIR675, BIRC7, ABCC2, EGFL8, PIK3CG, CHEK1, ZFX, BACH2, TCF7L2, CCR7, RPTOR, CHIT1, SLC15A1, ECRG4, SOSTDC1, CFLAR, RNASE1, CHD5, TFAP2A, KCMF1, EPHX1,
SPINT2, MIR181C, TYMP, ZHX1, CCKBR, IFNG, LTB4R, TNFRSF14, PER2, MYLK, PDGFA, LARP7, UCN2, RRM2, BUB1B, HNRNPK, SEPTIN4, BCL6B, NR4A2, GKN2, PRDM2, ZNF217, MSH6, BNIP3, FUBP1,
TXNRD2, HOXA13, WNT2B, CHD1L, CBFB, SIRT3, INHBA, CDH3, CDK2AP1, PNKD, ST3GAL4, KLK11, MIR139, CLDN6, KLF4, EPO, HSPB1, KAT5, MIR148A, TNFSF13B, STMN1, HLA-DPB1, DPYD, MAP3K11, MDM2,
RGS5, PGAP3, NQO1, PARP14, PRDX2, XRCC6, MTA1, RET, AQP5, VEGFC, FZD2, CXCL16, NRAS, TEAD4, MIR574, WNT1, TG, RAF1, FHIT, APOE, GSTM1, LCN2, CDKN1C, RIOX2, XRCC2,
PPA1, EPHB1, IFNGR1, IFITM1, MIR202, ARAP3, CTSK, ADIPOR2, ETS1, ZIC1, HNRNPA2B1, UCHL1, SFRP2, COPS8, SPARCL1, ADM, FLOT2, MAP2K1, MIR486-1, GSTP1, MSTN, UBE2Q1, PIAS3, TH, MUC5B,
NR1H4, SELENBP1, MIR29A, HFE, SLC2A1, NTN1, SUGT1, RDX, TBX21, CCK, AGT, HOXA10, RASSF6, PYCARD, MMP14, MYO5B, VASH2, MIR155, MRS2, CDH1, SPART, MIR182, MUC5AC, HOXD10, ENG,
GHRL, MIR433, NTHL1, FUT3, FOLH1B, ERCC1, LGALS3, PTPRZ1, ID3, GSTA1, MIR141, ODC1, APAF1, MTSS1, EYA1, FUT4, FOLR1, ATP2A3, BCL2L2, MIR223, MIRLET7A1, ELANE, SERPINH1, HINT1, CEACAM7,
ZKSCAN1, MAPK14, OPCML, TNF, F11R, CYSLTR1, PRKN, HMMR, GSTZ1, IL12B, ALOX15, PFKFB3, POT1, ARF1, VASP, ANGPT2, MYCT1, NRP1, ANXA3, CD40LG, TLR4, CEACAM6, IL17F, KRT18, MIR610,
FCGR2A, NKX2-1, CRNN, LINC00312, TRIM31, MSI2, CA2, MIR508, PLAUR, APOA1, MTHFR, ZEB2, MIR132, LGALS1, RSF1, IGSF11, ADAM17, MIR449A, MIR146A, SIRT1, MIR9-2, CDKN2B, AIMP1, MIR221, FAP,
MIR622, NUF2, TGFB3, MAGEA3, SERPINB5, KCNA5, ITGB1BP1, UGT1A1, MAPK3, EPHB2, LGALS9, LRP1B, RACK1, LAMC2, IL16, HPSE2, IL21, EIF3F, ZNRF3, CD34, KL, GALNT6, CXADR, AKR1C1, ADAM10,
MIR425, RETNLB, CCR2, SMAD7, MIF, CYTOR, SOX9, REG1A, MMP2, CLU, ENO1, MIR106B, FBP2, POLR1H, ADORA1, NFKBIA, CDKN2B-AS1, UGT2B7, NGFR, MED19, CXCR3, SLC18A2, KCNH2, ERCC5, PHB1,
ADH7, MIR301A, PDX1, TIMP3, SST, ECM1, ADGRB1, NIPBL, NOP53, HSPA4, EEF2K, CHD8, DLEC1, TRIB3, MAPK1, MIR495, TXN, MSH2, INSL3, S100A11, ATF4, ERCC6, ITPR3, CIITA, ITGA5,
FOS, FGFR1, YWHAZ, HPGD, BTF3, BTG2, SNCG, ADAM33, HPSE, FABP3, BRD7, CASP7, MET, DDX6, CRIPTO, BECN1, SLIT2, DIRAS3, FLCN, CPB2, BDKRB2, CA12, FH, CACYBP, EXO1,
PKP3, FLT1, HRAS, CCR5, GJB1, LGALS2, PNLIPRP2, TNKS, PLK1, GAD2, FN1, EPHA7, MIR196A2, CEMIP, TP53BP2, CTLA4, GCRG224, PHLPP1, INSIG1, UBE4B, ARPC1B, CDCA8, DAPK3, NOXO1, MACC1,
ETV4, SLC38A1, SOX18, CAMP, SLC19A3, DDC, PTPN1, FERMT2, B4GALNT2, B2M, CLDN2, JAM3, MIR133B, PML, MUC16, HIC1, MYT1L, S100A9, PAK1, IGFBP2, BAK1, SKI, MSI1, CDK6, MACROD1,
CXCR2, PRDX6, FGFR2, DTL, ITGAV, ARID1A, AOC1, VANGL1, TRIM59, MIR1207, PARP1, CLDN14, SDC4, MYH9, ATOH1, CTSE, TOB1, ID4, NAMPT, REN, IRGM, EIF4EBP1, GNL3, RHOA, HDAC2,
HERC3, LTBP1, GALNT5, CFI, NR5A2, C3, MIR638, HSPA13, PLA2G2A, PTPRCAP, CCL28, ERCC4, AXIN1, KCNE2, ESR1, PTGER4, XRCC5, MLST8, IL1B, NDUFS4, LGR5, FOXP3, GSTT1, VSIG1, KLK13,
HMGA2, IGF2BP3, OLFM4, NAT1, CBLB, ITGB3, ABI1, EBF3, MPO, KLK10, DEFA3, PPP1R1B, GJB2, CACUL1, HIF1A, TFAP4, GIP, MIR195, MMP10, PIK3CA, NLRP3, CNDP2, MEG3, PFKFB4, PRKCH,
PTEN, HGF, ESR2, KDM4A, SELENOP, MIR185, COP1, OCLN, EGR3, WRN, CAPN1, PGC, CMA1, TP53, ADH1C, CXCL12, BRINP3, VEGFD, ASCL2, SDHB, EGF, RASSF2, NELFB, SOCS6, AOC3,
NOTCH2, CLDN10, CYP2C19, KRAS, TKTL1, MIR551A, NFKB1, CD44, CLDN18, CXCL10, BID, PTMA, YES1, SULF2, CYP2A6, MIR1271, MCL1, MIR22, CCN1, LOXL4, MIR135A1, SMAD5, PIK3R1, PIAS1, CLCN2,
HMOX1, NEDD4, HAVCR2, MGAT4A, IDO1, LRRC3B, CTNNA1, MIR1228, GRIN2B, DACT1, B3GAT1, MIR125A, VWCE, COL1A1, ARL6IP5, TFPI2, CLDN3, HRH2, MIR17, PDGFD, CCL21, VPS13A, GHSR, MBL2, FOXO4,
KAT2B, EP300, MAGEA1, EGLN3, CD247, B4GALNT3, FAF1, MTNR1B, PCGF2, CRHR2, BBC3, SOD2, SMC2, MIR21, TRIM29, HMGA1, STMN2, MIR370, TMEM207, PAK4, GATA4, HULC, BTG4, PLCE1, ADIPOR1,
CA9, S100P, IFNA1, SOCS3, PPY, ZNF331, CASP8, PRNP, MIR9-1, EMX2, PTPN11, TGFB1, FLNA, MALT1, ELAVL1, ICAM1, NEDD9, MAD2L1, ITGB6, DYNLRB1, SLC4A2, AMFR, ENPP2, S100A8, TPO,
BMP3, GJA1, TCF4, CHGA, NEDD4L, MICA, MIR31, DUSP5, PRR13, MIR20A, STC2, XIAP, HDAC1, BDKRB1, NUCLEOLIN, SELL, DICER1, ABCG2, PBLD, FAM162A, MIR200C, NUCB2, ZDHHC14, PCDH8, CCL3,
PTK2, GLI2, AGTR1, TSC1, IL17A, FASLG, PSME2, DKK1, CENPH, STK11, PXN, BRCA1, ITGA3, TWIST1, FBLN1, TCF21, TUBB2A, ZNF703, NSD2, MIR126, MIR1247, BDNF, CYP19A1, MIR210, CD80,
NQO2, CYBA, PDGFB, CORO1C, TGFBR1, MAP3K8, TGFBR2, GPBAR1, AQP3, CCAT1, RAB27B, MIR222, ADRM1, RTKN, MLH1, SFRP1, GHET1, DRD2, NR0B2, REG4, MIR204, AQP4, CBX7, CD151, RPL11,
CYP26B1, TERF1, GSTM3, IL23R, YAP1, PROM1, FAT4, PKD2, IGF2BP1, TMEM8B, NTRK2, NME1, IL10, HLA-A, TNFAIP2, CIDEC, MIR15A, VDAC1, VCP, TERF2, HSD17B2, FBXL5, OGG1, BPIFA1, MIR23A,
CBLIF, JAM2, RPL6, HMGB1, HOXC6, F2RL3, ITGA6, HSPA9, MUC2, IFIT1, MICB, PPARG, GRB2, L1CAM, CCNA1, PREX2, ABO, RPS13, CYP1A2, TCF3, XPA, YBX1, PIM1, CBS, FER1L4,
CD274, LIPF, KLF5, WASF2, APLN, MIG7, PTBP3, MIR93, BCL6, TJP1, TRPM7, RUNX1, MGAT5, OPRM1, FOXO3, LLGL2, TAGLN, CD63, VDR, SP1, SDHD, MFSD2A, PKD1, MIR133A1, STUB1,
COMMD5, SLC23A1, CDH17, SNCA, MAP3K4, SMAD2, HTATIP2, SMPD1, URGCP, CEACAM1, DCBLD2, PIM3, TP53AIP1, SLC9A1, SRF, BAX, NOS3, SDC1, MIR181B1, HSPA1L, ANXA7, MIRLET7I, CTNND1, BIRC3, CDX1,
APC, MIR338, CSNK1E, SMOX, MIR512-2, MUS81, MMP9, HTRA1, PTPRA, KISS1, SHMT1, IL37, ANG, ZEB1, S100A2, THBS4, MBD2, FGFR4, SPINK1, MT3, BCL10, DLL4, VIP, PROC, THBS1,
KLF6, PTN, CHEK2, DEFB4A, RUNX3, LGALS3BP, PDSS2, GCG, PGR, DNMT3B, RND3, NRDC, ANXA10, MBD4, CDA, PYY, PRKAA1, CLDN23, IL26, GATA5, DEK, MUC4, CUL2, YWHAE, NET1,
GNAS, MIR544A, RCC2, XRCC1, ICOSLG, MIR212, SRPX2, FAAH, MMP25, HOXB9, KRT19, SNAI1, EPHA4, AZGP1, MIR181A1, FGF2, ANAPC1, PTCH1, CACNA2D3, FOXM1, EPOR, FSCN1, NOC3L, HRH4, CLDN7,
MIR421, TNFRSF12A, CCND2, CARD18, JAK2, MIR938, MIR363, MMP11, MIR142, RASAL1, KRT81, MIR29C, CCN2, RETN, DAPK1, POLB, CDC20, SOX4, ROBO2, RARRES2, GSPT1, MYCL, NOD2, FGF7, PDCD6,
MTRR, IL4, AHR, RPS6KB1, RARB, CASP2, MIR34C, EFNB2, IL22, MIR127, UPF1, COL4A3, SERPINA1, CTSD, CAPZA1, GIPR, DELEC1, MIR24-1, GJA4, MIR129-1, RHOB, TMSB4X, DAB2IP, MAPRE3, H4C16,
JAK1, RASSF1, UPK1A, MELK, ACKR4, NDUFA13, MIR206, EZR, CYP1A1, CKS2, GPX3, STOML2, IL6, RELA, VCAM1, CYP2D6, POU2F1, CAV1, PINX1, SEMA3B, MMP12, RPS27, FLT4, EGLN2, MIR199A1,
LIN28A, GLO1, MAP2K4, GNAO1, RAPGEF1, APEX1, KLF8, CRP, F2RL1, PLCD1, DUSP1, CAT, HLA-DQB1, SFRP5, VEGFA, IGF1, BMP7, SLC26A9, MIR16-1, XPC, PIEZO1, PALB2, PTGDR, CCDC134, TOP2A,
NAT2, AHRR, STAT3, LATS2, S100A6, MIR192, CYP1B1, EGLN1, EPCAM, MIR224, CREB1, TSPYL5, F2R, PRMT5, CUL1, LGMN, ASIC2, BCL2, HAVCR1, COL18A1, AR, SMO, MIR941-1, FBXW7, SHH,
MALAT1, CDK1, CCNB1, MTAP, PBX2, HERC2, YBX3, PCLAF, POSTN, NDST1, AICDA, HMGB3, GADD45G, RHOC, EGFR, AHSG, AKT1, TLR9, TGIF1, HACE1, CCAR2, CIP2A, ALOX5, GATA3, VIM,
PLXNA1, CTHRC1, KCNH1, IL1A, CDX2, HLA-G, ASIC3, RPL23, ASPH, MIR107, MAPT, SH3GLB1, ST7, LMNA, SIX1, IL17C, MADCAM1, NEO1, NEWENTRY, FOXC2, MIR335, SETD1B, GPR34, NF1, RXRA,
SLC5A5, MTA2, SOX11, GPX1, SPP1, ARHGDIB, SMAD3, CCL22, TFF1, DOK2, SNAI2, MIR1303, PTTG1, ADAMTS9, H19, FRZB, FZD5, DCC, RAMP3, CCR6, MSN, UCN, CBL, MCM2, GOLPH3,
CLCN3, PARK7, A4GNT, PDIA3, GKN1, NEIL1, PCDH10, SOCS4, SEMA5A, WNT2, TUSC1, DNAJB1P1, DNAJB4, LIMS1, MYO1A, MKRN1, MMP24, SSTR2, TNK2, TOP2B, LIPG, GAS5, KLK12, CCL5, PROZ,
MME, TP73, ITGB1, CLDN11, MMP21, HDAC9, TET1, RAD51, MIR605, SMYD2, RFC3, CLDN4, NR4A1, VHL, ING1, BMP4, EFNA1, TREM1, PAX6, IL12A, VGLL4, FUT5, PIK3R3, MSLN, UGT1A9,
ID1, SRC, CD4, MIR30A, PTGS1, TNFSF11, IGK, ATP4B, ACKR2, PCNA, CD276, PGA3, MMP8, MIR124-3, PPP2R5E, MIR494, SLC23A2, MIR218-1, PDGFRA, MIR451A, ARHGEF6, CCND1, PDS5B, LAMP3, ABCB1,
SULF1, ACO2, SOX2, MIR378A, PTHLH, CD14, CD81, PDCD4, SMARCA5, NFE2L2, MTDH, ST6GALNAC1, TMPRSS2, DEFA6, MIR331, B3GNT5, SAT1, ENDOG, MIR625, CLDN1, PCDH17, MUC1, HDGF, PEBP1, SRI,
PTGDR2, SEC11A, TIMD4, MIR203A, COL1A2, MIR106A, RPL15, EPAS1, TRIM28, HIVEP1, MIR196B, TP53INP1, PCBP2, PSCA, IRAK1, SUV39H1, NUDT1, CDH13, TNFRSF6B, GSK3B, LDHA, TRPC6, AMY2A, LASP1, KCNA4,
EGR2, LRPPRC, CALR, BCL2L10, FOXQ1, MIR362, ITLN1, VCAN, NDRG2, EZH2, MIR215, TXNIP, MYB, IL6ST, RARRES1, APP, CLDN9, DNMT3A, MMP3, MDK, DEFA1, BHLHE40, SPARC, MMP13, KRT20,
HSPB8, CAVIN3, IGF1R, IMP3, MUC6, BMP8B, TAC1, AXIN2, SSTR3, LEP, PTGS2, CASP3, SHC1, CTNNB1, MKI67, GATA6, CTBP1, AKAP12, AKR1B10, CYP2E1, ITGB4, S100A4, CXXC4, TNFSF10, TOX3,
KPNA2, PRKD1, KIF20A, PLCG1, PTP4A3, ILK, CXCL8, RAB23, PER1, RNF180, ATM, B3GNT6, ACTA2, ALKBH2, CARD10, MIR27A, SCGB3A1, MIR423, CCDC136, PLA2G4A, ADIPOQ, APOA4, RBP2, GSK3A, KRT7,
F10, PSMD10, GRN, CDKN1B, EIF4A3, BMP2, IGF2R, TEK, MAPK8, LGALS7, XAF1, SGO1, SCUBE1, ADH1B, NT5E, MIR143, PLCG2, CCNE1, LAMA3, POPDC1, GNB3, JUN, ST6GAL1, CLEC3B, MAL,
BAG1, CSF3, NDC80, ADAMTS1, OSR1, CASP8AP2, ACKR1, PLK2, ANGPTL4, NKX6-1, DACH1, BTRC, AURKA, EPHA3, CXCL14, KIF4A, MIR137, MCM7, SEMA6D, SLC52A3, CCNA2, RARG, PTK2B, MYC, JUP,
MIR337, G6PD, TP53I11, MAP2K2, IGFBP3, TCEAL7, CSNK1D, MIR149, RAD50, LXN, TXNDC5, ACE, IKBKB, MIR15B, SFN, IL2, MIR650, MIR34A, DLX2, CD99, ITGB5, RPSA, PRKCD, STAT1, ZFHX3,
POPDC3, PTPRG, MIR148B, BLM, BCL2L11, MIEN1, HDAC10, AKT2, HLA-F, ING4, CTTN, ADGRE5, F3, KMT2C, CDKN2A, ADAM23, CRK, VLDLR, SATB1, PLAU, KLK6, NOTCH1, ERBB3, PPP1R13L, TP53BP1,
RPS12, MIR191, HDAC6, SLPI, PRKG2, CASP1, SSTR1, RASGRF1, AGER, ATP1A1, TNFRSF10B, LIMK1, BSG, ETV1, MIR9-3, MIR874, SPHK1, EDNRB, CCL20, HSPA1A, MIRLET7A3, RASSF10, WWOX
